Transcription factor: ZSCAN5A (zinc finger and SCAN domain containing 5A)
Species: Homo sapiens
Database: ChEA3 tissue library, hematopoietic
Content: genes co-expressed with the factor in samples of this tissue

Co-expressed genes (300):
MOS, DUOXA2, RPS10P16, IFNWP9, RASL12, NBEA, RP11-752G15.4, XXYLT1, EIF4A1P11, RP11-472E5.3, RP11-775L16.1, IGHVII-74-1, SLC35E4, GRB14, ZSCAN5C, GRM5, C2orf15, RP11-353H3.1, CTD-2517O10.5, STBD1, BRMS1L, AC002553.4, ZNF383, ADAD1, C8orf33,
CDCP1, CYP7A1, EVA1C, TMEM92, ZNF595, RP11-591L14.1, ZFTA, EYS, AC114776.1, RP11-206P5.2, MKRN9P, MOGAT3, APC, TMEM131, ZNF479, SLC29A4, GTF2IRD1, CDH26, RP11-107E21.1, RP11-10L12.2, IGKV2D-19, ELF5, TBX4, AC007347.1, CYLC2,
YWHAQP5, DRAXIN, SLC51A, SUMO2P8, NPFFR1, RP1-278E11.3, AL365202.1, SLC28A2, PREX2, LYLDT1, FAM110D, GPRC5C, RPS3AP6, RPS3AP5, CCDC198, RPL7P1, ALDH1L1, GPLD1, RP11-16F15.2, FGF17, FUT2, RPL23AP65, GCSHP3, RP11-355O1.7, AGO3,
SYP, SNAPC1, Z97634.3, RP11-112N19.1, AC010677.5, GLUD1P3, CYP1A2, TLCD2, MYZAP, PLCZ1, DDX25, TCF23, POPDC1, RP11-382D8.5, USHBP1, LRTOMT, CEACAM19, MYH7B, RP11-208P4.1, AC073065.3, LRRC49, RPS3AP26, ATP6V0D2, PGBD5, RP11-484L7.1,
TMEM130, PLA2G4C, HMGN1P26, ZNF578, RP11-69L16.5, GGT6, ADAM29, RP11-627K11.1, PDE4C, PIGR, CTD-2192J16.15, A1BG, RIMS2, TINCR, HNRNPA3P14, RPL7P9, CHST5, PLPP2, DISP2, AC005251.3, RPL21P119, SAMD5, BNIP3P37, RNFT2, WDR17,
RPL23AP2, RP11-1021N1.1, PCDHB1, RAB42, PCGF7P, CYP2B7P, CHST6, STRA6, NLN, DACT3, EEF1A1P19, AC016712.1, FBXO48, PLA2G4D, HAP1, RP11-617J18.1, PKD1L2, TSPAN10, MAS1, GALNT9, MARCKSL1P2, ADRB3, FER1L4, C3orf70, CFAP221,
SLC1A6, RP11-752P2.1, OR2L1P, TFAP4, CLBA1, MLYCD, EEF1A1P22, FTLP6, PPP1R13L, RP11-69H14.9, AC083899.1, RSBN1L, SLC36A2, CA5A, AKAP6, PER2, RP11-420L9.2, CATSPERB, LASP1NB, MCMDC2, TTYH1, MDS2, FHAD1, STAC2, MTHFD2P1,
HAMP, RP11-466F5.6, PRKN, SSTR2, FUT1, ARHGEF4, ZFY, TACC2, DOCK8-AS1, RP11-50D9.1, IQANK1, HSP90AB3P, KIRREL3, KCTD19, AC007969.5, FBXO27, PRR19, AAMDC, NANOG, RP1-296G17.3, CFAP74, RPS11P7, EIF4A2P5, RP11-229P13.2, AC005086.3,
EEF1A1P6, HMGB1P39, CAMK2B, ARX, CYP17A1, EEF1A1P13, KSR2, RPL3P2, HSPA4L, CYP4F8, RNF207, RP11-354K4.1, RP11-15G8.1, PRR27, AC110926.4, PTH2, MS4A10, GALR1, CORIN, KCNE4, RBFOX3, STMND1, ZNF221, MED6, FGD5,
RPL7P23, SCIN, SLC4A5, EML1, AC010468.1, GSTCD, RNF222, PYGM, AL354828.1, NAP1L6P, RPL15P3, HMGN2P46, CFAP251, A2ML1, ZNF382, RPLP0P2, GLB1L3, RP11-628J14.1, LRRD1, ANKS4B, RPL35AP19, RP11-778D9.4, TTC16, TMEM41B, NOG,
TSLIG3C, CFAP418, MSMO1, RPL13AP25, CTC-543D15.1, BNIP3P28, ASGR1, CTRC, RP11-253E3.1, AC092106.2, BCDIN3D, EEF1A1P11, AC005086.2, CX3CL1, SLC36A3, AP4S1, MARVELD3, WTIP, MIR9-1HG, BTF3L4P1, MOBP, FBXW10, CA6, LGI1, WDR31,
RP5-961K14.2, AC008132.13, CCDC60, PRELP, SEC14L6, MYO15A, TMEM191C, PCDHA5, EEF1A1P9, RP11-43P5.1, ZNF674, EEF1A1P4, CNDP1, RGS9, PRXL2C, PTGR2, EFCAB12, RP11-762H8.2, ARHGAP8, ERN2, TRPV3, PRELID3A, GLULP3, DNAH7, ZNF774
